Organism: Gallus gallus
Source: miRDB v6.0
Method: targets predicted by MirTarget, scored from 50 to 100; a score above 80 is most likely real

Predicted targets, score 80 to 90 (56):
CREG2, PCP4, FRMD7, LEMD3, AP1M1, PRPF4B, ARCN1, EML4, UBE2L3, PPIE, COPS8, PPP4R1, MICU2, ID2, CD2, SRGAP1, BPTF, JAKMIP2, EGR1, TSC22D1, ADCY1, ROBO2, STX12, KCNH5, TAF8,
HOXC8, SCAF8, KLF7, PNPLA2, PPARGC1A, HHEX, PLEKHM3, DVL1, SUSD2, BRINP3, GUCY1B3, SPATA6, IRS2, RBM20, USP37, MATN4, ZFAND1, NRDE2, INF2, FHIP2A, TRAP1, SELENOT, LUC7L, HEBP2, TXNDC15,
NSMF, EIF2AK2, CACNG5, IAPP, ADAMTS19, C2orf69

Predicted targets, score 90 to 100 (17):
- HOOK3 (hook microtubule tethering protein 3)
- MMRN2 (multimerin 2)
- GRID2 (glutamate ionotropic receptor delta type subunit 2)
- YEATS4 (YEATS domain containing 4)
- FRY (FRY microtubule binding protein)
- CSTF3 (cleavage stimulation factor subunit 3)
- RAB3IP (RAB3A interacting protein)
- AIM1 (absent in melanoma 1)
- TM9SF2 (transmembrane 9 superfamily member 2)
- OTC (ornithine carbamoyltransferase)
- PDPK1 (3-phosphoinositide dependent protein kinase 1)
- SEMA6A (semaphorin 6A)
- ADGRL3 (adhesion G protein-coupled receptor L3)
- GPRC6A (G protein-coupled receptor class C group 6 member A)
- JUP (junction plakoglobin)
- VOPP1 (vesicular, overexpressed in cancer, prosurvival protein 1)
- KDR (kinase insert domain receptor)

Transcript models since retired from RefSeq, score 80 or more (41):
- XM_426268
- XM_015273506
- XM_015278447
- XM_015298548
- XM_015298556
- XM_015273531
- XM_015298528
- XM_015278446
- XM_015283610
- XM_015297580
- XM_015298609
- XM_015298603
- XM_015283496
- XM_015298560
- XM_015282905
- XM_015284542
- XM_015298564
- XM_015293599
- XM_015289489
- XM_015298532
- XM_015284763
- XM_004941185
- XM_015296107
- XM_015277519
- XM_004937195
- XM_015298573
- XM_015298628
- XM_015298535
- XM_015296106
- XM_015282903
- XM_004937046
- XM_015277524
- XM_015276456
- XM_015278448
- XM_015284574
- XM_015276449
- XM_015298594
- XM_015298118
- XM_004946638
- XM_015298618
- XM_015298613

microRNA: gga-miR-6542-5p
